Set: negative regulation of ubiquitin-protein transferase activity
Species: Homo sapiens
Database: Harmonizome dataset GO Biological Process Annotations
Description: Any process that stops, prevents, or reduces the frequency, rate or extent of ubiquitin transferase activity. (Gene Ontology, GO_0051444)
Link: http://amigo.geneontology.org/amigo/term/GO:0051444
Set type: biological process
Association: gene-biological process associations from curated gene annotations
Measurement: association by literature curation

Genes (73):
PSMD2, PSMB9, UBB, PSMA3, PSMB4, FZR1, PSMD8, ANAPC7, PSMC5, BUB3, MAD2L1, UBE2E1, PSME2, ABL1, PARK7, PSMA5, CDC26, PSMA4, ANAPC10, PSMD13, PSMD10, ANAPC4, PSMA2, ANAPC5, UBE2D1,
PSMB6, ANAPC2, PSMB5, PSMD6, PSMA6, CDC27, PSMC3, PSMB2, PSMC1, PSMC2, PSEN1, PSME3, CDC23, PSMD7, PSMD12, PSMF1, SMAD7, UBA52, UBE2C, USP44, PSMB7, RPS27A, PSMD1, PSMC4, CDC20,
ANAPC1, PSMA7, PSMB8, PSMD11, UBC, PSMB10, PSMD3, CDC16, LIMK1, MAD2L2, PSMA1, PSMB3, BAG5, PSMC6, PSMD9, BUB1B, FBXO5, PSMB1, ANAPC11, PSMD4, PSME1, PSMD14, PSMD5
